aurorab
Homo sapiens, Harmonizome dataset GeneRIF Biological Term Annotations

Set type: biological term
Association: gene-biological term associations from literature-supported statements describing functions of genes
Measurement: association by literature curation

Genes (21):
- AURKA (aurora kinase A)
- AURKB (aurora kinase B)
- AURKC (aurora kinase C)
- BIRC5 (baculoviral IAP repeat containing 5)
- CHEK1 (checkpoint kinase 1)
- CYLD (CYLD lysine 63 deubiquitinase)
- INCENP (inner centromere protein)
- MAPRE1 (microtubule associated protein RP/EB family member 1)
- MAPRE3 (microtubule associated protein RP/EB family member 3)
- MIRLET7A1 (microRNA let-7a-1)
- NSUN2 (NOP2/Sun RNA methyltransferase 2)
- PARP1 (poly(ADP-ribose) polymerase 1)
- PLK1 (polo like kinase 1)
- PPP2CA (protein phosphatase 2 catalytic subunit alpha)
- PSMA3 (proteasome 20S subunit alpha 3)
- SEPTIN1 (septin 1)
- SIAH1 (siah E3 ubiquitin protein ligase 1)
- TERF1 (telomeric repeat binding factor 1)
- TERT (telomerase reverse transcriptase)
- TP53 (tumor protein p53)
- TTK (TTK protein kinase)
